# Schizophrenia

Organism: Homo sapiens
Source: Comparative Toxicogenomics Database

Marker or mechanism genes (173):
- AHI1 (Abelson helper integration site 1): PMID 20371615
- RGS12: PMID 21822266
- INPP5A: PMID 21822266
- SLC1A1: OMIM 615232
- OR4C46: PMID 21822266
- OXTR: PMID 20196918
- MAOB: PMID 20479760
- TNF: PMID 16478754, 39490508
- GABRD: PMID 18923069
- ACOT6: PMID 21822266
- CELF2: PMID 21822266
- ZNF804A: PMID 18677311
- MIR137 (microRNA 137): PMID 21926974
- KCNB1: PMID 26240432
- TRRAP: PMID 21822266, 23042115
- COMT: PMID 16234811, 17123785, 18583979, 20561508
- DIXDC1: PMID 27752079
- SAP30BP: PMID 21822266
- GABRB2: PMID 18583979
- VIPR2 (vasoactive intestinal peptide receptor 2): PMID 21285140
- SDF4: PMID 21743468
- SLC26A8: PMID 21822266
- ZNF530: PMID 21822266
- CPLX2: PMID 11483314, 14708030
- NRIP1: PMID 21743468
- KPNA1 (karyopherin subunit alpha 1): PMID 21743468
- SLC6A4: PMID 18583979
- CHD4: PMID 21743468
- HINT1: PMID 17203012, 20514075
- PRODH: PMID 16234811
- PLCL2: PMID 21822266
- RELN (reelin): PMID 11126396, 14708030, 15560956, 19110320
- VPS35: PMID 21822266
- TP53: PMID 18583979, 39490508
- SYP (synaptophysin): PMID 11483314
- DISC1: PMID 20531374, 20561508
- GAD1: PMID 15560956, 17942719, 18923069, 19110320
- GRM3: PMID 18256595
- EPHX2: PMID 30890645
- AKT1: PMID 14745448, 15982448, 17915974, 21187413
- BDNF: PMID 12951204, 14708030, 17442489, 18408624
- APOL2 (apolipoprotein L2): OMIM 181500
- DRD4: PMID 18583979
- ADAMTS3: PMID 21822266
- GSK3B: PMID 14745448, 31563592
- PAG1: PMID 21822266
- A1BG: PMID 25821032
- PAK2: PMID 20691406
- ADCY7: PMID 21822266
- SLC6A1: PMID 18923069
- GC: PMID 25821032
- CASP4: PMID 21743468
- AVP: PMID 3567260
- IL6: PMID 8067274
- FASTKD5: PMID 21822266
- ZKSCAN4: PMID 22037552
- MTHFR: PMID 16641680, 17074966, 18583979
- DRD2: PMID 10831489, 11245917, 18583979, 21187413
- EIF5: PMID 21743468
- ALS2CL: PMID 21743468
- SBNO1 (strawberry notch homolog 1): PMID 21743468
- LAMA1: PMID 21743468
- EDEM2: PMID 21822266
- BTG1: PMID 16223876
- UGT1A3: PMID 21822266
- GRM2: PMID 18923069
- PCM1: PMID 19048012
- HLA-DRB1: PMID 16223876
- HP: PMID 18583979
- IL6R: PMID 8067274
- MAGEC1: PMID 21822266
- RB1CC1: PMID 21822266
- TPH1: PMID 18583979
- AS3MT: PMID 27158905
- ESAM: PMID 21822266
- CHI3L1: OMIM 181500
- HNRNPA3: PMID 16223876
- KLF12: PMID 21822266
- AKAP11: PMID 35410376
- THBS1: PMID 21822266
- WDR11: PMID 21822266
- IL1B: PMID 18583979, 39490508
- VPS39: PMID 23042115
- CNTNAP2: PMID 20157312
- NTNG1: PMID 17507910
- PLCB1: PMID 17667964
- PML (PML nuclear body scaffold): PMID 21822266
- RTN4: PMID 20071518
- NTSR1: PMID 20659557
- SLC6A3: PMID 16762269
- SP4: PMID 19401786
- DAO: PMID 18583979
- SRSF1: PMID 16223876
- CAMK2B: PMID 11042361, 20336626
- DISC2: OMIM 181500
- HRH1: PMID 1912125
- GAD2: PMID 15560956, 18923069
- MET: PMID 20080979
- ZNF565: PMID 21743468
- APOE: PMID 18583979
- HTR2A (5-hydroxytryptamine receptor 2A): PMID 14708030, 18513383
- HTR7: PMID 12165372
- GABRA6: PMID 18923069
- MT-ND4: PMID 14623372
- NRG1 (neuregulin 1): PMID 12145742, 17333138, 17460065, 17905522, 20561508
- TAC1: PMID 15845098
- PLXNA2: PMID 18583979
- FAM3D (FAM3 metabolism regulating signaling molecule D): PMID 21822266
- SYN2: OMIM 181500
- KDM2B: PMID 21743468
- GSK3A: PMID 16223876
- PIK3CB: PMID 21743468
- DPYD: PMID 21822266, 23042115
- NDUFV2: PMID 19135101
- GRIK5: PMID 18923069
- DTNBP1: PMID 18583979
- NRG3: PMID 20713722
- CPLX1: PMID 14708030
- TRAK1: PMID 21822266
- LAMA2: PMID 21822266, 23042115
- SHANK3 (SH3 and multiple ankyrin repeat domains 3): OMIM 613950
- HTR6: PMID 12165372
- SLC26A7: PMID 21822266
- DRD3: PMID 10523822
- DRD1: PMID 18583979
- CHL1: PMID 11986985, 15653271
- NTNG2: PMID 17507910
- GPR153 (G protein-coupled receptor 153): PMID 21822266
- F2: PMID 25821032
- DAOA: OMIM 181500
- GRIN2D: PMID 19856012
- DDHD2: PMID 33462483
- NRXN1: PMID 20157312, 21285140, 21424692
- CCDC137 (coiled-coil domain containing 137): PMID 21743468
- MTOR: PMID 21822266
- CCL2: PMID 18486454
- CFAP65: PMID 21822266
- COL3A1: PMID 21822266
- AFG2A: PMID 21822266
- NKAPL: PMID 22037552
- APOA4: PMID 25821032
- IL2RA: PMID 8067274
- ADGRF4: PMID 21822266
- RGS9: PMID 17318883
- TSPAN18: PMID 22037552
- FGFR1: PMID 16861106
- CP: PMID 16842975
- HCAR2: PMID 18639743
- ZNF480: PMID 21743468
- DGCR2: PMID 21822266
- CNR1: PMID 21513772
- GRIN2B: PMID 18583979
- GRIK2: PMID 18923069
- NR3C1: PMID 14708030, 21647420
- BORCS7: PMID 27158905
- NTF3: PMID 18572319
- NTRK1: PMID 14708030
- LRP1: PMID 21743468
- NRGN: PMID 17140601
- TEKT5: PMID 21822266
- MAGI2: PMID 25653350
- PHB1: PMID 18504422
- SELENBP1: PMID 16223876, 18163446
- CBLIF: PMID 21822266
- KDR: PMID 21647420
- PDE4B: PMID 16293762, 18394866
- PITPNM1: PMID 21822266
- PGBD1: PMID 22037552
- NPRL2: PMID 21822266
- DLG1 (discs large MAGUK scaffold protein 1): PMID 12421351, 18665322, 20691406
- PVALB: PMID 14708030
- RTN4R: OMIM 181500
- NOS1: PMID 18923069

Identifier: MESH:D012559
